# septin complex

Organism: Xenopus laevis
Source: Gene Ontology annotations
Aspect: cellular component
Evidence codes: IEA electronic annotation

A protein complex containing septins. Typically, these complexes contain multiple septins and are oligomeric.

Genes annotated directly (1):
- septin7.L (septin 7 L homeolog): part of, IEA

Identifier: GO:0031105
Parent terms: is a protein-containing complex; part of cell cortex; part of septin cytoskeleton
